Organism: Homo sapiens
Source: Harmonizome dataset GeneSigDB Published Gene Signatures
Set type: PubMedID
Association: gene-PubMedID associations by PubMedID of publication reporting gene signature
Measurement: association by data aggregation

Genes (145):
ADNP, AK3, AKR1C3, ANGEL2, ANLN, AP1M1, APCDD1, ARID3A, ARID4B, ASH1L, ATP1B1, AURKA, AXIN2, B3GALNT2, BCAP31, BRI3BP, BUB1, C5, CAMK2N1, CCT3, CDK1, CDK6, CDKN3, CENPE, CENPW,
CHCHD7, COL27A1, COQ8A, CS, CTNNA2, CTNNAL1, DCTPP1, DDX17, DLG5, DLGAP5, DTL, DYRK2, EIF1AY, EML4, ERBB3, FAM13C, FAM20B, FN1, FOXP1, GADD45GIP1, GLUL, GNA12, GNAI1, GNPAT, GPATCH4,
GPC3, H1-0, HMGN1, IQGAP3, IRAK1, ISG20L2, ITGA2, KDM5B, KLHL21, LAMC1, LBR, LEF1, LETM1, LGR5, LIPC, LRATD2, MAD2L1, MAST3, MCM4, MELK, MRPL55, MSI2, MZT1, NAXE, NDRG1,
NEK2, NHSL3, NPNT, NRBP1, NUSAP1, OTUD6B, PCLAF, PCNA, PELI3, PGP, PHF20L1, PPM1F, PRKAA2, PRKCA, PRKDC, PRLR, PSME3, PTPRG, PTPRH, PYGO2, RAB1A, RALGPS2, RNF157, ROBO1, RPS20,
RPS4Y1, RRAGD, RRP15, SACK1H, SAMD5, SCAMP3, SLC20A2, SLC22A23, SLC25A14, SLC30A6, SLC38A11, SLC38A6, SLC7A9, SMC4, SMYD2, SNRNP48, SPP1, SPTBN1, SRXN1, STRA13, STXBP6, TADA1, TAF1A, TBCE, TBX3,
TMEM106C, TMEM245, TMEM9, TMPO, TNFRSF25, TNRC18, TOP2A, TOX3, TRIM16, TSN, TSPAN8, TTL, UBE2C, UBE2Q1, UBE2T, WIPF2, YY1AP1, ZMYM3, ZNF3, ZNRF3

Gene list: 18277965-TableS1a
Study: PMID:18277965
Link: http://genesigdb.org/genesigdb/signaturedetail.jsp?signatureId=18277965-TableS1a
